GO term: intramolecular lyase activity
Species: Saccharomyces cerevisiae S288C
Database: Gene Ontology annotations
Description: The catalysis of certain rearrangements of a molecule to break or form a ring.
Identifier: GO:0016872
Parent terms: is a isomerase activity
Child terms with annotated genes: inositol-3-phosphate synthase activity (1)
Aspect: molecular function
Evidence codes: IEA electronic annotation

Genes annotated directly (2):
- AIM18 (Aim18p): enables, IEA
- AIM46 (Aim46p): enables, IEA

Further genes annotated to more specific terms (1):
- INO1 (inositol-3-phosphate synthase INO1)
